# COLO-678

Organism: Homo sapiens
Source: Harmonizome dataset COSMIC Cell Line Gene Mutation Profiles
Set type: cell line
Association: gene-cell line associations by mutation of gene in cell line
Measurement: gene mutation by data aggregation

Genes (364):
ABCA13, ABCA4, ABCA6, ABCB10, ABCC8, ABCG4, ACTG1, ACTR5, ADAM29, ADAMTS16, ADAMTS19, AGGF1, AIM2, ANK3, ANKRD13B, ANKRD42, ANO6, AP1G1, AP4E1, APC, APCDD1L, ARC, ARHGAP21, ARHGAP32, ARHGAP42,
ARL3, ASB5, ATAD2B, ATP11A, ATP2A3, ATXN7L3, BNC2, BRINP2, BRWD1, BTBD1, BUB1B, C1QTNF1, C1R, CACNB2, CALCB, CALD1, CAPN5, CARMIL2, CASS4, CCDC110, CCKBR, CD38, CD5, CDC42BPB, CDR1,
CEP76, CFAP52, CFAP92, CFTR, CHD5, CHMP3, CLEC4E, CLOCK, CNTN6, COBL, COL4A5, COL6A1, COLQ, CORO7, CRAT, CSMD1, CSMD3, CYP8B1, DCAF12L1, DCLK1, DCP1B, DCX, DENND1B, DENND4B, DIP2B,
DKK1, DNAH5, DNAH7, DNAH9, DOP1B, DRD1, DSCAML1, DZIP1L, EIF4G1, EIF4G3, EPG5, ERBB3, ERBIN, ERCC6L, EXOC6B, FAM76B, FBN1, FBN3, FBXL2, FGF8, FICD, FLG, FLRT2, FLYWCH1, FOCAD,
FOXRED2, FRMD4B, FTO, FZD9, GABARAPL3, GFM2, GHSR, GIMAP8, GLE1, GMPS, GPAT3, GPR156, GPR180, GRN, GTF2IRD1, HBG2, HDAC6, HECW1, HIVEP1, HNRNPCL1, HNRNPUL2, HOMER1, HOXC10, HYDIN, ICAM5,
ICE1, IGLL1, IGSF10, IL24, INSR, IQGAP3, IQUB, ITGA11, ITPR1, KAT6B, KCNH8, KIF5A, KIF7, KLF7, KLHL1, KLHL38, KLRC3, KLRK1, KMT2D, KRAS, KRT81, KRT82, KRT85, KRTAP13-1, LAMC1,
LARS2, LIFR, LLGL1, LPL, LPP, LRP2, LRRC4C, LRRN3, LUC7L3, LYST, MADD, MAP4K3, MAP7D3, MAPK1, MAPK6, MAPK7, MAT1A, MEGF6, MKI67, MMAA, MME, MMP10, MMP3, MRE11, MROH2A,
MRPL54, MRRFP1, MTMR7, MUC16, MUC19, MUC4, MUC6, MYH1, MYH11, MYH13, MYH6, NAALADL1, NBAS, NCKAP1, NCKAP5, NCOA3, NID1, NOBOX, NOL8, NOS2, NPC1L1, NR4A1, NRBP1, NRXN1, NSD3,
NTM, NUP210, NUTM2G, NXPE2, NYNRIN, OBSCN, OCA2, ODAD2, OFD1, OLFM1, OR14A2, OR2B6, OR2G2, OR4C13, OR4F15, OTUD4P1, OVGP1, PARD6A, PARP4, PCDH15, PCDHA3, PCMTD1, PDE1C, PHYH, PIGS,
PKD1L1, PLCB1, PLCH2, PLEKHF1, PLXNA4, PMVK, POFUT1, POTEH, POU2F3, PPFIA4, PPP1R3A, PPP2R3A, PRAG1, PRB1, PRIMPOL, PROM1, PRR23A, PSMB11, PSRC1, PTCHD1, PTOV1, PTPN12, PTPRB, RAMP1, RANBP2,
RASL11A, RAVER2, RBMXL3, RCHY1, REPS2, RFX5, RFX7, RIMS1, RIMS2, RIPK4, RNF213, RPA1, RPS7, RPTN, RRP15, SACS, SARM1, SDR42E2, SEMA6A, SERPINA5, SETD1A, SEZ6L, SH2D2A, SHC1, SIK3,
SLA2, SLC12A1, SLC12A5, SLC16A1, SLC26A5, SLC39A5, SLC47A2, SLC4A1, SLC6A6, SLC6A8, SLC7A6, SLC7A9, SLFN5, SLITRK1, SMARCAD1, SMG1, SPECC1, SPPL2A, SS18, STAC3, STEAP2, SUZ12, SYNE1, TAOK1, TAPT1,
TBC1D1, TBC1D30, TBC1D9, TBR1, TBX19, TBX4, TCP11L1, TDRD6, TECPR2, TENM2, TES, TEX10, TEX14, TEX15, TGM5, TMEM184A, TMEM52, TMPRSS7, TNNI3K, TNPO1, TPM1, TPTE, TRMT44, TRPC4, TSHZ2,
TSSK2, TTYH2, TUBGCP2, TYW1, UBL7, UBOX5, UGT2B28, UIMC1, UMODL1, UNC80, UPF1, USP12, VCAN, VWA2, WASHC2A, WNT7A, WSCD2, WWC3, XXYLT1, XYLT1, YJU2, ZCCHC12, ZFHX4, ZIC1, ZKSCAN5,
ZNF19, ZNF208, ZNF257, ZNF280A, ZNF302, ZNF33A, ZNF428, ZNF454, ZNF462, ZNF589, ZNF606, ZNF804A, ZSCAN5DP, ZZZ3
